Organism: Homo sapiens
Source: ChEA3 tissue library, ovary
Content: genes co-expressed with the factor in samples of this tissue

Co-expressed genes (300):
ZNF701, ZNF525, ZNF845, CTD-2245F17.3, ZNF160, PATJ, ZNF836, ZNF543, VCPIP1, ZNF148, ZNF528, SMAD2, SFT2D2, PHIP, BIRC6, ZNF600, ZNF800, ZNF33A, ZNF28, ZNF816, PLCG2, ZNF649, ZNF626, PHC3, ZMYM4,
ZYG11B, AGO3, EPC1, ZNF680, RICTOR, PCMTD1, ZNF322, DDX6, ZNF493, RBM12B, ZNF254, VPS13D, ZNF292, STEAP2, ZNF451, UBR2, STAG2, PPP1R9A, MACF1, AFTPH, KANSL1L, VPS13C, ZBTB44, MAP3K1, AP000769.1,
ZNF480, ZBTB41, SYNE2, ATM, DENND1B, LPP, SP3, MAN1A2, UBN2, THUMPD1, FGD4, BMPR2, SAMD9, ZNF611, ARHGAP5, ZNF33B, ZNF518A, ZNF93, ZBTB10, ZMYM6, SCAI, TC2N, DIPK2A, GLRX5, ZNF107,
ZNF250, ZNF681, FHIP2A, ZNF813, FNIP1, FBXL4, HIPK3, ZNF268, PCMTD2, RO60, ZNF253, ZNF623, AHR, DMXL1, KMT2C, AHNAK, ATF7IP, CREBRF, MGA, XIAP, ZNF468, TRIM38, KRIT1, NCKAP1, ZNF765,
DCAF10, MINDY2, ZIK1, ZNF708, SLC30A6, CLOCK, KLHL24, DPY19L4, DCUN1D1, DNAJC10, REST, MON2, ZNF678, GTF2I, AKAP9, HOOK3, DENND11, PTAR1, EFCAB14, MKLN1, ZNF616, ZNF737, ZNF91, TMEM106B, GOLM2,
PEX1, THADA, MORC3, SOS1, TBL1XR1, ZNF529, MBOAT1, RP11-775J23.2, CAND1, OXR1, GPBP1L1, RAB22A, HSPE1P11, PIAS2, LMBR1, SPG11, TIGD1, HSPA8P19, SOS2, STAG1, RIF1, BRWD1, SLC35A3, SCAF11, ZMYM2,
KIDINS220, MGAT4A, MTND2P2, PUS7L, SKIL, SUDS3, NHLRC2, ANKIB1, PPIP5K2, ATP6V1A, ZNF518B, ZFX, VPS13B, ZNF252P, BNIP3P40, PIK3CA, HEATR5A, ZNF880, PPM1A, PPP4R3B, EXOC4, SH3YL1, BMPR1A, ZNF84, ADD3,
CARF, PLLP, KIAA0232, ZNF208, PNRC1, TIA1, PLXDC2, CEPT1, INO80D, CREB1, HSPE1P13, NPAT, TP53INP1, ARHGEF12, XPO1, ELF2, ZNF137P, DOP1A, DICER1, RALGAPA1, HIVEP1, SPAST, ZNF506, USP34, UHMK1,
ZNF704, AC003989.3, ESR1, LIFR, EDEM3, ARID2, ZNF548, ZNF354B, ZNF766, SLC33A1, USP9X, SACK1A, ZDHHC20, RLIM, TOR1AIP2, TMEM260, CEP68, VPS50, SETX, EXOC1, SLC5A3, RP11-330C7.3, MFN1, ASH1L, HAPSTR1,
SSR1, BNIP3P8, ZBED6, SF3B1, MOB1A, ZFP62, BLOC1S6, ZNF644, TFCP2L1, SUGT1, IRF2BP2, RLF, OMA1, ALG10B, FRS2, MTND5P26, ARFGEF1, ANKRD6, AC002429.4, EIF2AK2, ZNF606, KCTD12, MSL2, PPEF2, USP54,
ZNF304, TM9SF2, WASL, RUFY2, ARL5A, ZNF43, NSUN3, ZNF181, MYO9A, ZNF736, NFIA, PARP14, NRSN1, ITGB8, ZNF610, IFT80, GK5, NNT, ZNF426, DSG2, AC013286.1, BAZ2B, PTPN14, ZMYM1, ZBTB37,
ZNF772, FBXL17, SNTB2, ZNF14, SESN3, CUL5, PURB, SUCO, RSBN1L, DOCK7, TCP11L2, RIMBP3C, ZNF100, CRYBG3, ZBTB38, ZBTB20, ACTR3C, ZNF260, PEAK1, ARHGAP12, ZNF280D, EPM2AIP1, SNX13, ZKSCAN1, FAM135A

Transcription factor: ZNF808 (zinc finger protein 808)
